Organism: Homo sapiens
Source: miEAA, NPInter precursor

microRNAs (2):
hsa-mir-98 hsa-mir-196a-2

microRNA set: RP11-362K14.5
